# male courtship behavior

Organism: Drosophila melanogaster
Source: Gene Ontology annotations
Aspect: biological process
Evidence codes: IBA biological aspect of ancestor; IGI genetic interaction; IMP mutant phenotype; NAS non-traceable author statement; TAS traceable author statement

The behavior of a male, for the purpose of attracting a sexual partner. An example of this process is found in Drosophila melanogaster.

Genes annotated directly (49):
- 5-HT1A (5-hydroxytryptamine (serotonin) receptor 1A): involved in, IMP PMID:24830553
- Adar (Adenosine deaminase acting on RNA): involved in, IMP PMID:22531175
- amn (amnesiac): involved in, TAS PMID:12486700
- btv (beethoven): involved in, IMP PMID:9405700
- CaMKII (Calcium/calmodulin-dependent protein kinase II): involved in, IMP PMID:15564574; IMP PMID:17101876
- CASK (CASK): involved in, IMP PMID:21059886
- CheB42a (Chemosensory protein B 42a): involved in, IMP PMID:16753571
- dlg1 (discs large 1): involved in, IMP PMID:18171947
- dsf (dissatisfaction): involved in, TAS PMID:12000098
- dsx (doublesex): involved in, TAS PMID:11300999
- egh (egghead): involved in, IMP PMID:20980240
- Fmr1 (Fragile X messenger ribonucleoprotein 1): involved in, IMP PMID:20463240; IMP PMID:22087250
- fne (found in neurons): involved in, IMP PMID:22741816
- fru (fruitless): involved in, IMP PMID:10858821; IMP PMID:10934470; NAS PMID:11092827; TAS PMID:11300999; 10 more
- gb (genderblind): involved in, IMP PMID:18066061
- Gr32a (Gustatory receptor 32a): involved in, IMP PMID:18641642; IBA
- Gr33a (Gustatory receptor 33a): involved in, IMP PMID:19765987; IBA
- Gr39a (Gustatory receptor 39a): involved in, IMP PMID:21416142; IMP PMID:25586066; IBA
- hec (hector): involved in, IMP PMID:22140564
- Ir84a (Ionotropic receptor 84a): involved in, IMP PMID:21964331
- jhamt (juvenile hormone acid methyltransferase): involved in, IMP PMID:27003411
- Ktl (Kctd12-like): involved in, IMP PMID:24830553
- lncRNA:flam (flamenco): involved in, IMP PMID:12838614
- lncRNA:sphinx (long non-coding RNA:sphinx): involved in, IMP PMID:18508971
- lov (jim lovell): involved in, IMP PMID:23620738
- mGluR (metabotropic Glutamate Receptor): involved in, IMP PMID:23720628
- mil (milkah): involved in, IMP PMID:24736732
- NPF (neuropeptide F): involved in, IMP PMID:16894172
- Nrg (Neuroglian): involved in, IMP PMID:16268990
- Oamb (Octopamine receptor in mushroom bodies): involved in, IMP PMID:23055498
- orb2 (orb2): involved in, IMP PMID:17965711
- Orcokinin (orcokinin): involved in, IMP PMID:34742859
- pain (painless): involved in, IMP PMID:22073144
- ple (pale): involved in, IMP PMID:19238209
- Poxn (Pox neuro): involved in, IMP PMID:12421707
- ppk23 (pickpocket 23): acts upstream of positive effect, IGI with ppk29, ppk25 PMID:30345606 | involved in, IMP PMID:22438833; IMP PMID:22813735; IMP PMID:25586066
- ppk25 (pickpocket 25): acts upstream of positive effect, IGI with ppk23, ppk29 PMID:30345606 | involved in, IMP PMID:16129837; IMP PMID:22457513
- ppk29 (pickpocket 29): acts upstream of positive effect, IGI with ppk23, ppk25 PMID:30345606 | involved in, IMP PMID:22915128
- pros (prospero): involved in, IMP PMID:17436071
- qtc (quick-to-court): involved in, IMP PMID:10747058
- retn (retained): involved in, IMP PMID:15576402
- ss (spineless): involved in, IMP PMID:24736732
- Syn (Synapsin): involved in, IMP PMID:15255973
- Tbh (Tyramine beta hydroxylase): involved in, IMP PMID:17360588; IMP PMID:23055498
- TfAP-2 (Transcription factor AP-2): involved in, IMP PMID:24142897
- tko (technical knockout): involved in, IMP PMID:11560901
- to (takeout): involved in, IGI with fru PMID:12435630; IMP PMID:12435630
- twz (tiwaz): involved in, IMP PMID:24142897
- w (white): involved in, IMP PMID:10858821; IMP PMID:11342383; IMP PMID:24205022

Genes annotated directly: involved in, IBA (22):
- Gr10b (Gustatory receptor 10b)
- Gr9a (Gustatory receptor 9a)
- Gr47b (Gustatory receptor 47b)
- Gr43a (Gustatory receptor 43a)
- Gr98a (Gustatory receptor 98a)
- Gr2a (Gustatory receptor 2a)
- Gr23a (Gustatory receptor 23a)
- Gr57a (Gustatory receptor 57a)
- Gr59f (Gustatory receptor 59f)
- Gr28a (Gustatory receptor 28a)
- Gr93d (Gustatory receptor 93d)
- Gr77a (Gustatory receptor 77a)
- Gr93c (Gustatory receptor 93c)
- Gr93a (Gustatory receptor 93a)
- Gr39b (Gustatory receptor 39b)
- Gr47a (Gustatory receptor 47a)
- Gr8a (Gustatory receptor 8a)
- Gr93b (Gustatory receptor 93b)
- Gr28b (Gustatory receptor 28b)
- Gr68a (Gustatory receptor 68a)
- Gr66a (Gustatory receptor 66a)
- Gr59e (Gustatory receptor 59e)

Further genes annotated to more specific terms (14):
per, slo, tilB, 5-HT7, mle, fipi, y, FoxP, nonA, para, cac, Nlg2, tipE, ato

Identifier: GO:0008049
Synonyms: male courtship behaviour
Parent terms: is a courtship behavior; is a male mating behavior
Child terms with annotated genes: male courtship behavior, orientation prior to leg tapping and wing vibration (2); male courtship behavior, tapping to detect pheromone (2); male courtship behavior, proboscis-mediated licking (1); male courtship behavior, veined wing generated song production (15); male courtship behavior, veined wing extension (17)
